Regulator: Taf1 (TATA-box binding protein associated factor 1)
Species: Mus musculus
Database: RegNetwork

Targets (49):
- Polr2b (polymerase (RNA) II (DNA directed) polypeptide B)
- Kat8 (K(lysine) acetyltransferase 8)
- Gtf2e1 (general transcription factor II E, polypeptide 1 (alpha subunit))
- Ccnh (cyclin H)
- Taf5 (TATA-box binding protein associated factor 5)
- Taf9 (TATA-box binding protein associated factor 9)
- Polr2g (polymerase (RNA) II (DNA directed) polypeptide G)
- Polr2e (polymerase (RNA) II (DNA directed) polypeptide E)
- Taf6 (TATA-box binding protein associated factor 6)
- Mcrs1 (microspherule protein 1)
- Polr2d (polymerase (RNA) II (DNA directed) polypeptide D)
- Taf2 (TATA-box binding protein associated factor 2)
- Ercc3 (excision repair cross-complementing rodent repair deficiency, complementation group 3)
- Taf8 (TATA-box binding protein associated factor 8)
- Polr2l (polymerase (RNA) II (DNA directed) polypeptide L)
- Gtf2h4 (general transcription factor II H, polypeptide 4)
- Prpf31 (pre-mRNA processing factor 31)
- Taf3 (TATA-box binding protein associated factor 3)
- Taf7 (TATA-box binding protein associated factor 7)
- Taf4 (TATA-box binding protein associated factor 4)
- Mga (MAX gene associated)
- Mnat1 (menage a trois 1)
- Trp53 (transformation related protein 53)
- Foxp3 (forkhead box P3)
- E2f6 (E2F transcription factor 6)
- Gtf2a1 (general transcription factor II A, 1)
- Gtf2f1 (general transcription factor IIF, polypeptide 1)
- Taf7l (TATA-box binding protein associated factor 7 like)
- Ruvbl1 (RuvB-like AAA ATPase 1)
- Gtf2f2 (general transcription factor IIF, polypeptide 2)
- Senp3 (SUMO/sentrin specific peptidase 3)
- Polr2f (polymerase (RNA) II (DNA directed) polypeptide F)
- Chd8 (chromodomain helicase DNA binding protein 8)
- Gtf2h3 (general transcription factor IIH, polypeptide 3)
- Polr2j (polymerase (RNA) II (DNA directed) polypeptide J)
- Polr2h (polymerase (RNA) II (DNA directed) polypeptide H)
- Polr2k (polymerase (RNA) II (DNA directed) polypeptide K)
- Rbbp5 (retinoblastoma binding protein 5, histone lysine methyltransferase complex subunit)
- Rnf2 (ring finger protein 2)
- Gtf2b (general transcription factor IIB)
- Tbp (TATA box binding protein)
- Pelp1 (proline, glutamic acid and leucine rich protein 1)
- Psen1 (presenilin 1)
- Ercc2 (excision repair cross-complementing rodent repair deficiency, complementation group 2)
- Cdk7 (cyclin dependent kinase 7)
- Polr2i (polymerase (RNA) II (DNA directed) polypeptide I)
- Pou5f1 (POU domain, class 5, transcription factor 1)
- Max (Max protein)
- Taf9b (TATA-box binding protein associated factor 9B)
